Disease: autosomal dominant Wolfram syndrome
Species: Drosophila melanogaster
Database: Alliance of Genome Resources disease annotations
Description: A Wolfram syndrome that is characterized by congenital progressive hearing impairment, diabetes mellitus, and optic atrophy and that has material basis in autosomal dominant inheritance of a heterozygous mutation in the WFS1 gene on chromosome 4p16.
Identifier: DOID:0080584
Synonyms: progressive hearing loss with optic atrophy and/or impaired glucose regulation; WFSL; Wolfram-like disorder; WOLFRAM-LIKE SYNDROME; Wolfram-like syndrome, autosomal dominant
Parent terms: is a autosomal dominant disease; is a Wolfram syndrome
Evidence codes: IEA electronic annotation

Associated genes (1):
- wfs1 (wolfram syndrome 1): implicated via orthology, IEA based on WFS1 (Hsa)
